Natural Killer Cell Skin Human
Homo sapiens, Enrichr library CellMarker 2024

Set type: marker genes of a cell type
Resource: http://bio-bigdata.hrbmu.edu.cn/CellMarker/

Genes (35):
- CCL4 (C-C motif chemokine ligand 4)
- CCL5 (C-C motif chemokine ligand 5)
- CCR7 (C-C motif chemokine receptor 7)
- CD14 (CD14 molecule)
- CD163 (CD163 molecule)
- CD3D (CD3 delta subunit of T-cell receptor complex)
- CD3G (CD3 gamma subunit of T-cell receptor complex)
- CD4 (CD4 molecule)
- CD74 (CD74 molecule)
- CD8A (CD8 subunit alpha)
- CD8B (CD8 subunit beta)
- CX3CR1 (C-X3-C motif chemokine receptor 1)
- EOMES (eomesodermin)
- FASLG (Fas ligand)
- FCER1G (Fc epsilon receptor Ig)
- FCGR3A (Fc gamma receptor IIIa)
- FLT3LG (fms related receptor tyrosine kinase 3 ligand)
- GNLY (granulysin)
- GZMA (granzyme A)
- GZMB (granzyme B)
- IL15 (interleukin 15)
- KLRB1 (killer cell lectin like receptor B1)
- KLRD1 (killer cell lectin like receptor D1)
- KLRK1 (killer cell lectin like receptor K1)
- NCAM1 (neural cell adhesion molecule 1)
- NCR1 (natural cytotoxicity triggering receptor 1)
- NCR2 (natural cytotoxicity triggering receptor 2)
- NKG7 (natural killer cell granule protein 7)
- PTPRC (protein tyrosine phosphatase receptor type C)
- STYK1 (STY kinase 1)
- TNFRSF18 (TNF receptor superfamily member 18)
- TRD (T cell receptor delta locus)
- TRG (T cell receptor gamma locus)
- XCL1 (X-C motif chemokine ligand 1)
- XCL2 (X-C motif chemokine ligand 2)
